PMC9327741-Table 1.xlsx-Table S4 UP By IL-6-Unnamed 6
Homo sapiens, Enrichr library Rummagene signatures

Study: PMC9327741
Set type: gene sets mined from supplementary tables of open-access papers
Resource: https://rummagene.com/

Labelled up (92):
CLIP1 PIGW NOL6 TSEN2 EEF2KMT MECR AK4 EIF4EBP3 NAT14 TCOF1 TRAP1 AHCY FABP5 MAPKAPK3 SYNGR3 DHX33 TCAF2C GPI ACACA HSF5 RCC2 RUVBL1 PES1 AK4P3 CLUH
KLHL8 RRP9 CTU2 TP53 PPAN-P2RY11 FAM89A TSR1 COLGALT1 RIOX2 ERI3 PLXNB2 RASGRP3 MTFR2 SLC25A44 SLC19A1 MDN1 SETD1A SLC16A1 PPAN SHMT2 ECE2 MSTO1 HMBS PRDM15 OAF
FLI1 RRP1 NOTCH1 TOP1MT USP27X GGCT NPM3 FAM86B1 FABP5P3 RPP25 ZNF239 MACIR PUS1 SLC27A5 CD274 TCAF2 GCK VARS1 DPH6 BCS1L DTX3L RCN1 CAD PFKFB3 SFXN4
SLC38A5 NRIP2 REG4 IFT38 PRXL2A ALG8 BCL6 AKAP1 PPM1M POLR3G CYP2J2 KIF5C CAMKK2 TRMT1 CENPV PPARGC1B FAM86B2
